Gene set: MP_ABNORMAL_INTERPARIETAL_BONE_MORPHOLOGY
Species: Mus musculus
Database: MSigDB 2026.2.Mm, Mammalian Phenotype Ontology
Description: any structural anomaly of the bone of the cranium that lies above and anterior to the occipital bone in some mammals
Exact source: MP:0000077

Members (49):
- Tgfb2 (transforming growth factor, beta 2)
- Dlx5 (distal-less homeobox 5)
- Apaf1 (apoptotic peptidase activating factor 1)
- Bmp1 (bone morphogenetic protein 1)
- Prkra (protein kinase, interferon inducible double stranded RNA dependent activator)
- Mmp14 (matrix metallopeptidase 14 (membrane-inserted))
- Sp3 (trans-acting transcription factor 3)
- Lmx1b (LIM homeobox transcription factor 1 beta)
- Nell1 (NEL-like 1)
- Mn1 (Mn1 proto-oncogene, transcriptional regulator)
- Sp8 (trans-acting transcription factor 8)
- Fgfr3 (fibroblast growth factor receptor 3)
- Chuk (conserved helix-loop-helix ubiquitous kinase)
- Gtf2ird1 (general transcription factor II I repeat domain-containing 1)
- Msx2 (msh homeobox 2)
- Dkk1 (dickkopf WNT signaling pathway inhibitor 1)
- Dlx6 (distal-less homeobox 6)
- Hhat (hedgehog acyltransferase)
- Runx2 (runt related transcription factor 2)
- Rps6ka3 (ribosomal protein S6 kinase A3)
- Npr2 (natriuretic peptide receptor 2)
- Scube1 (signal peptide, CUB domain, EGF-like 1)
- Foxc2 (forkhead box C2)
- Sc5d (sterol-C5-desaturase)
- Gja1 (gap junction protein, alpha 1)
- Twist1 (twist basic helix-loop-helix transcription factor 1)
- Alx1 (ALX homeobox 1)
- Tbx1 (T-box 1)
- Tfap2a (transcription factor AP-2, alpha)
- Pgap1 (post-GPI attachment to proteins 1)
- Shh (sonic hedgehog signaling molecule)
- Cacna1s (calcium channel, voltage-dependent, L type, alpha 1S subunit)
- Wdr19 (WD repeat domain 19)
- Psip1 (PC4 and SFRS1 interacting protein 1)
- Ptch1 (patched 1)
- Mbtd1 (mbt domain containing 1)
- Hoxa1 (homeobox A1)
- Lmx1a (LIM homeobox transcription factor 1 alpha)
- Nog (noggin)
- Dnmt3b (DNA methyltransferase 3B)
- Pign (phosphatidylinositol glycan anchor biosynthesis, class N)
- Hectd1 (HECT domain E3 ubiquitin protein ligase 1)
- Tcof1 (treacle ribosome biogenesis factor 1)
- Bmper (BMP-binding endothelial regulator)
- Spry2 (sprouty RTK signaling antagonist 2)
- Pex2 (peroxisomal biogenesis factor 2)
- Ski (ski proto-oncogene)
- Mnt (max binding protein)
- Alkbh1 (alkB homolog 1, histone H2A dioxygenase)
